# PMC10903931__F5

Organism: Homo sapiens
Source: Harmonizome dataset PFOCR Pathway Figure Associations 2024
Set type: pathway
Association: protein-pathway associations extracted from figures in published literature
Measurement: association by literature curation

LXR-LPCAT3-ERS signaling pathway (Pathway Figure Optical Character Recognition, )

Genes (7):
EIF2A, ATF6, ATF4, XBP1, TNF, LPCAT3, TRAF2

Study: PMC10903931
Link: https://pfocr.wikipathways.org/figures/PMC10903931__F5.html
